# Snora7a

Organism: Mus musculus
Source: miEAA, NPInter mature

microRNAs (3):
- mmu-miR-1949
- mmu-miR-295-3p
- mmu-miR-6240
